Relations of Homo sapiens RAB13 in MSigDB transcription factor motif sets, through Pathway Commons

RAB13 has its expression controlled by MAZ; NFE2.